# regulation of lysosome organization

Organism: Canis lupus familiaris
Source: Gene Ontology annotations
Aspect: biological process
Evidence codes: IEA electronic annotation

Any process that modulates the frequency, rate or extent of lysosome organization.

Genes annotated directly (2):
- MTOR (mechanistic target of rapamycin kinase): involved in, IEA
- TFEB (transcription factor EB): involved in, IEA

Further genes annotated to more specific terms (4):
FNIP1 FLCN MCOLN1 GABARAP

Identifier: GO:1905671
Synonyms: regulation of lysosome organisation
Parent terms: is a regulation of vacuole organization
Regulates: regulates lysosome organization
Child terms with annotated genes: negative regulation of lysosome organization (3); positive regulation of lysosome organization (2)
